Set: brachial
Species: Homo sapiens
Database: Harmonizome dataset GeneRIF Biological Term Annotations
Set type: biological term
Association: gene-biological term associations from literature-supported statements describing functions of genes
Measurement: association by literature curation

Genes (16):
SOD1, CRP, MTHFR, ADD3, MPO, PMP22, CYBA, AGT, ACTA2, AMPD1, APOE, NOS3, SEPTIN9, BRAP, CDKN2B-AS1, EDN1
